Organism: Mus musculus (genes given as human orthologs)
Source: Harmonizome dataset MPO Gene-Phenotype Associations
Set type: phenotype
Association: gene-phenotype associations from phenotyping studies of knockout mice
Measurement: association by various assays depending on phenotype

Genes (8):
- BCL11A (BCL11 transcription factor A)
- IKZF1 (IKAROS family zinc finger 1)
- STAT2 (signal transducer and activator of transcription 2)
- FLT3LG (fms related receptor tyrosine kinase 3 ligand)
- SPPL2A (signal peptide peptidase like 2A)
- FLT3 (fms related receptor tyrosine kinase 3)
- IRF4 (interferon regulatory factor 4)
- GPR183 (G protein-coupled receptor 183)

Gene list: decreased plasmacytoid dendritic cell number
reduced number of phagocytic dendritic cells that are morphologically similar to plasma cells, but do not express B lineage markers, and produce large amounts of alpha/beta interferons (IFN-/) in response to viral and bacterial stimuli (Mammalian Phenotype Ontology, MP_0008124)
Link: http://www.informatics.jax.org/searches/Phat.cgi?id=MP:0008124
